Pathway: Azathioprine Action Pathway
Species: Mus musculus
Database: SMPDB, Enrichment Map gene sets
Identifier: SMP0000427
Note: members projected from human orthologs

Genes (47):
Dguok, Pfas, Pde10a, Adsl, Impdh1, Adcy2, Gda, Abcc5, Nudt5, Nt5c2, Adss2, Adk, Aprt, Paics, Rrm1, Abcc4, Atic, Slc28a2, Rac1, Gucy1a2, Ada, Ampd1, Pde4d, Nme6, Slc29a2,
Gart, Itpa, Prps1l1, Pnp, Guk1, Hprt1, Nudt2, Txn1, Gmpr, Slc29a1, Slc28a3, Atad1, Tpmt, Ppat, Gmps, Entpd5, Ak1, Entpd8, Aox1, Xdh, Gucy1b1, Rrm2
